rostral interpeduncular nucleus
Mus musculus, Enrichr library Allen Brain Atlas

Set type: genes expressed above or below the brain average in a brain structure
Resource: http://www.brain-map.org/

Up-regulated or higher (301):
Igfbp3, Myl9, C1d, Asb15, Insl6, Ahctf1, Pde3a, Or52h1, Nup210, Gpr19, Pold2, Dnlz, Snx6, C1qtnf6, Ntrk1, Slc16a5, Cnga4, Notch4, Twist2, Grn, Rtp2, Calr3, Ppp1r3d, Btg4, Bcan,
Dennd2b, Slc17a8, Rnase9, Il36b, Prdm9, Ptger4, Sdc2, Btc, Tmlhe, Tfpi, LOC102723899, Lep, Or1j1, Chrna5, Fgf3, Snx33, Sptlc3, Opn1mw, Arrdc2, Cyb561d2, Tm4sf20, Slc2a4, Edem1, Itgb1, Art5,
Fcer1g, MMP23B, Crb1, Shcbp1, Gdpd4, Vps18, Lman1l, Rgn, Pkd1l1, Nupr1, Rsad2, Pate2, Ankk1, C21ORF62, Slc6a1, Cdca7, Lamb2, Zdhhc4, Gabrp, Gfra3, Slc6a13, Lrp1b, Fgd5, Aqp4, Lyz1,
Rnf152, C3ORF67, Mrc1, Tmem168, Crebzf, Batf3, Slc15a3, C14ORF93, Itgam, Slc18a2, Dph2, Med8, Col4a5, Sell, Cnr2, C4ORF51, Heca, Smoc1, Cdk15, Mpped2, Pax7, Adh4, Bet1, Slc24a1, Cish,
Pnpla2, Egf, Vapb, Avpr1a, Wfdc1, Ywhaq, Clcc1, Il13ra2, Arid1b, Chrna2, Pgc, Efemp1, Cldn22, Palld, Myom3, Bst1, Htr1a, Kcnq4, Tmem176b, Fhit, Slc67a1, Myocd, Cp, Rnase4, Or4q3,
Hspa13, Cd93, Cxcl14, Izumo1, Fzd2, Ephx2, Tph2, Pah, Tslp, Plch1, Nek5, Nedd9, Tbc1d8b, Nme5, Il5, Wtip, Crispld2, Ckap2l, Ddc, Slc6a12, Snrpd2, Zg16, Sardh, Slfnl1, Rest,
Ghrhr, Prr5, C11ORF86, Nhlh2, Ntf3, Slc6a4, Itgb3bp, Cfb, Igf2, Clec12a, A4galt, Btk, Nkain4, Cpa5, Agmo, Cxcl12, Zcchc17, Galm, Cdc42ep5, Shroom1, Cnn1, Daam2, Upk1b, Slc46a2, Ushbp1,
Mgp, Vtn, Pbx3, Chrdl1, P2rx3, Apoc2, Ints8, Lrrc55, Slc22a13, Bmx, Clnk, Fam8a1, Chtf18, Egflam, Ephx3, Elf2, Vim, Nhlh1, C17ORF98, Aldh1a1, Mafk, Colec12, Rfx7, Itgae, Zbp1,
Dpt, CSHL1, Cst11, G3bp1, Slc7a11, Pax3, Slc33a1, Atm, Entpd3, Ca3, Gpr55, Noto, Stab1, A1bg, C1qb, Plb1, Hpx, Gls, Mustn1, Gfap, Otp, Exosc10, Haus6, Rwdd4a, Unc45b,
Hgd, Slc22a6, Egfr, Epcam, Ebf1, Pitx2, Bgn, Vwf, Slc25a13, Slc25a43, Serpina11, Noxa1, Gsc2, Bard1, Matn1, Il1rl1, Nlrc4, Cd69, Gch1, Tmtc4, En1, Nfatc2ip, Tacr3, Fign, Slitrk6,
Ascl2, TTC30A, Crip1, Fcer2a, Ifit1, Pou2af3, Tmem79, Chrm5, Dcstamp, Fbln1, Cdk20, Tmem185b, Foxa1, Alkbh3, Gys2, Spmap2l, Ntsr1, Ptgis, Hacd4, Shisa6, Tex11, Tnip3, Adamtsl1, Il1rn, Slc6a3,
Gpr142, Caps2, Hhat, Trappc5, Cacybp, G6pc1, Pkd1l2, Lad1, Or52d1, Dppa4, Mylk, Flt1, Acrbp, Stk3, Itih5, Lipt1, Dab2, Ears2, Cryba2, Gpr22, Chrna1, Ldb2, Dcc, Fcgrt, Nsun3,
Slc25a24

Down-regulated or lower (300):
Drc5, Lmtk2, Rab3ip, Tut4, Pask, Vegfc, Zfp92, Slc75a1, Fam135a, Sowahd, Mllt10, Crkl, Neil2, Rbp2, Trpa1, Fhod3, Nkapl, Ripk1, Pnck, Zfp507, Mmp13, Yju2b, Npm2, Fbxl14, Gda, Slc25a16,
Mphosph10, Nek3, Gpbp1l1, Dffb, C3ORF62, Phip, Nqo2, Mtif3, Tada3, Tln2, Por, Ankrd26, Hrh3, Tacc3, C1ORF177, Wars2, Arf4, Sertad1, Tmco6, Dhx57, Ska1, Jakmip2, Limk1, Piwil2, Sgo1,
Cep152, Unc13d, Mnat1, Plekha8, Scamp2, Insm1, Kcna3, LOC101928220, Gkn2, Sytl1, Cse1l, Shld2, Tmem131, Psca, Pdcd10, Zbtb33, Wwc2, Pfkfb1, Nmnat1, Slc12a9, Snupn, Or52j3, Mtr, St3gal2, Gpr63,
Atp9a, Helz, Eya2, Hexd, Lrrc1, C16ORF74, Ppp1r3g, Brpf1, Rbm41, Cwc27, Srsf9, Galk2, Mtdh, Mettl4, Evc2, Zfp775, Lvrn, Gpatch1, Ehd1, Pinx1, Larp4b, Slc66a2, CTRB2, Spin4, Sephs2,
Zfp287, Ankrd45, Sephs1, Psmd6, Cenpk, Naaladl1, Ube4b, Srsf7, Lrrn4, Vmo1, Glg1, Hpgds, Stac, Mapk15, Twf1, Lpcat2, Git1, Sec13, Zfp335, Bcl2l15, Fcer1a, Wdr64, Mdga2, C2ORF54, Abcc10,
Zfp668, Bola3, Rprd2, Fgd1, Phrf1, Slc25a14, Dact2, Stag3, Sall2, Borcs8, Ppdpf, Exoc3l, Gapdhs, Taf1c, Dcun1d3, Tmem35a, Rps6ka1, Mtmr3, Hus1b, Lcn8, Cdhr5, Cdk8, Zfp93, Plpbp, Rev1,
Gpr39, Lyar, Slc45a4, Ca7, Adipor1, Golga2, C15ORF52, Klf12, ATP5J2-PTCD1, Bud23, Fabp1, Ube3d, Larp6, Fbxl20, Prelid3a, Mecom, Pramel13, Slc7a14, Gna12, Bdp1, Polr2e, Oas3, Jagn1, Rnf146, Qtrt1,
Ccdc87, Ppp1r37, Thoc2, Piga, Msl2, Angel1, Zic3, Tnfrsf13b, Tnfaip8l2, Mcl1, Treh, Prdm15, Sra1, Imp4, Ddx28, Slc43a3, Ddx52, Msh2, Zkscan1, Paqr9, Crtc1, Or5ar1, Itpa, Ccdc92, Msc,
Klk8, Zfp319, Acox2, Fgd4, Rabgef1, Cfap100, Irag2, Ddx21, Dscam, ZNF236, Hebp1, Nup50, Prkdc, Sf3b5, Ibtk, Rab38, Nxt1, C11ORF94, Tbc1d22b, Nat10, Il18rap, Nt5c, Nit1, Zmynd10, Crebbp,
Slc17a7, Cox18, Ddx59, Rab39b, S100a14, Tomm34, Ccdc9, Thap12, Rab4b, Med9, C9ORF114, Pdss2, Pck2, Acss1, Srl, Hhipl1, Poldip3, Ankrd9, Dipk1b, Vps45, Gnb1, Abo, Ccdc12, Ddx20, Irak3,
Tcp1, ZNF646, Irs2, Ddhd2, Mageb5, Duox1, Acr, Harbi1, Sp2, Etv1, Dzip1l, Ppil4, Spire2, Top1mt, Tmem71, Heatr3, Rbm28, C5ORF15, B3gnt5, Cenpc1, Ambra1, Cdc42se2, Ppm1h, Phospho1, Ctr9,
Stoml3, Zfp553, Vwc2, Pebp4, Kcns2, Fgf9, Cntrob, Robo3, Eif5b, Raly, Ap4s1, Ddx46, Eif1ax, Atp4b, Tmem102, Slc10a5, Vgll3, Sap30l, Cndp2, Odad2, Dctn6, Iws1, Ift20, Rbmx
